Set: MP_ABNORMAL_PANCREATIC_ACINUS_MORPHOLOGY
Species: Mus musculus
Database: MSigDB 2026.2.Mm, Mammalian Phenotype Ontology
Description: any structural anomaly of the secretory units of the exocrine pancreas, where fluid containing digestive enzymes is produced; consists of a group of secretory cells surrounding a luminal space that connects to the pancreatic duct
Exact source: MP:0009145

Members (45):
- Pdx1 (pancreatic and duodenal homeobox 1)
- Neurog3 (neurogenin 3)
- Invs (inversin)
- Prox1 (prospero homeobox 1)
- Aqp12 (aquaporin 12)
- Cel (carboxyl ester lipase)
- Sc5d (sterol-C5-desaturase)
- Serpinf1 (serine (or cysteine) peptidase inhibitor, clade F, member 1)
- Zfp800 (zinc finger protein 800)
- Neurod1 (neurogenic differentiation 1)
- Eif2ak3 (eukaryotic translation initiation factor 2 alpha kinase 3)
- Isl1 (ISL1 transcription factor, LIM/homeodomain)
- Vamp8 (vesicle-associated membrane protein 8)
- Gcgr (glucagon receptor)
- Atf4 (activating transcription factor 4)
- Prss3b (serine protease 3B)
- Ift88 (intraflagellar transport 88)
- Pgm3 (phosphoglucomutase 3)
- Tk1 (thymidine kinase 1)
- Sec23b (SEC23 homolog B, COPII coat complex component)
- Gnptab (N-acetylglucosamine-1-phosphate transferase, alpha and beta subunits)
- Serpini2 (serine (or cysteine) peptidase inhibitor, clade I, member 2)
- Bhlha15 (basic helix-loop-helix family, member a15)
- Rhbdf1 (rhomboid 5 homolog 1)
- Cftr (CF transmembrane conductance regulator)
- Pzp
- Sytl1 (synaptotagmin-like 1)
- Pkd1 (polycystin 1, transient receptor potential channel interacting)
- Men1 (multiple endocrine neoplasia 1)
- Braf (B-Raf proto-oncogene, serine/threonine kinase)
- Cys1 (cystin 1)
- Lpo (lactoperoxidase)
- Sec16a (SEC16 homolog A, endoplasmic reticulum export factor)
- Ccpg1 (cell cycle progression 1)
- Hnf1b (HNF1 homeobox B)
- Slc40a1 (solute carrier family 40 (iron-regulated transporter), member 1)
- Rph3al (rabphilin 3A-like (without C2 domains))
- Cpa1 (carboxypeptidase A1, pancreatic)
- Gdf11 (growth differentiation factor 11)
- Yipf6 (Yip1 domain family, member 6)
- Slc39a5 (solute carrier family 39 (metal ion transporter), member 5)
- Agtr2 (angiotensin II receptor, type 2)
- Man2b1 (mannosidase 2, alpha B1)
- Spink1 (serine peptidase inhibitor, Kazal type 1)
- Ppt2 (palmitoyl-protein thioesterase 2)
